# prolyl-tRNA aminoacylation

Organism: Nakaseomyces glabratus CBS 138
Source: Gene Ontology annotations
Aspect: biological process
Evidence codes: IEA electronic annotation

The process of coupling proline to prolyl-tRNA, catalyzed by prolyl-tRNA synthetase. The prolyl-tRNA synthetase is a class-II synthetase. The activated amino acid is transferred to the 3'-OH group of a methionine-accetping tRNA.

Genes annotated directly (1):
- CAGL0I05104g: acts upstream of or within, IEA

Identifier: GO:0006433
Parent terms: is a tRNA aminoacylation for protein translation
